Organism: Dictyostelium discoideum
Source: Gene Ontology annotations
Aspect: biological process
Evidence codes: IDA direct assay

Genes annotated directly (1):
- grlD (G-protein-coupled receptor family 3 protein 4): involved in, IDA (has input polyphosphate) PMID:36017702

Further genes annotated to more specific terms (3):
DDB_G0288147, pldB, psiF

GO term: detection of cell density
The series of events in which information about the density of cells in a population is received and converted into a molecular signal.
Identifier: GO:0060245
Parent terms: is a detection of biotic stimulus
Child terms with annotated genes: quorum sensing (3)
